# TBC1D14

Organism: Homo sapiens
Source: miEAA, miRTarBase mature

microRNAs (14):
- hsa-miR-6772-3p
- hsa-miR-24-3p
- hsa-miR-155-5p
- hsa-miR-16-5p
- hsa-miR-4252
- hsa-miR-15a-5p
- hsa-miR-892b
- hsa-miR-195-5p
- hsa-miR-15b-5p
- hsa-miR-4268
- hsa-miR-4284
- hsa-miR-320a-3p
- hsa-miR-4448
- hsa-miR-149-5p
